Organism: Homo sapiens
Source: Harmonizome dataset GO Biological Process Annotations
Set type: biological process
Association: gene-biological process associations from curated gene annotations
Measurement: association by literature curation

Genes (14):
ANP32B CAMK1 CAMK4 EMD GAS6 GSK3B IL1B MDM2 PRKACA RAPGEF3 SFN TCF7L2 TPR XPO4

Gene set: positive regulation of protein export from nucleus
Any process that activates or increases the frequency, rate or extent of directed movement of proteins from the nucleus into the cytoplasm. (Gene Ontology, GO_0046827)
Link: http://amigo.geneontology.org/amigo/term/GO:0046827
